# T-Cell Receptor -> ATF/CREB Signaling

Organism: Homo sapiens
Source: Enrichr library Elsevier Pathway Collection
Set type: genes taking part in a curated pathway
Resource: http://www.transgene.ru/disease-pathways/

Genes (32):
ATF1, ATF2, CD22, CD28, CD4, CD72, CD80, CD86, CD8A, CD8B, CDC42, CREB1, CTLA4, FYN, IL16, LCK, LCP2, MAP2K3, MAP2K4, MAP2K6, MAP3K1, MAP3K11, MAPK14, MAPKAPK2, MAPKAPK3,
PDCD1, PTPN6, PTPRC, RAC1, RPS6KA5, VAV1, ZAP70
